Organism: Homo sapiens
Source: Gene Ontology annotations
Aspect: biological process
Evidence codes: IBA biological aspect of ancestor; ISS sequence or structural similarity

Genes annotated directly (2):
- SVEP1 (sushi, von Willebrand factor type A, EGF and pentraxin domain containing 1): involved in, IBA
- VEGFA (vascular endothelial growth factor A): involved in, ISS

Further genes annotated to more specific terms (12):
ACVR2B, ACVRL1, BMPR2, CCBE1, FLT4, FOXC2, LGALS8, PDPN, PROX1, PTPN14, SOX18, TIE1

GO term: lymph vessel morphogenesis
The process in which the anatomical structures of lymph vessels are generated and organized. The lymph vessel is the vasculature carrying lymph.
Identifier: GO:0036303
Parent terms: is a anatomical structure morphogenesis; part of lymph vessel development
Child terms with annotated genes: lymphangiogenesis (11); lymphatic endothelial cell migration (1)
